negative regulation of cell fate specification
Homo sapiens, Harmonizome dataset GO Biological Process Annotations 2015

Any process that restricts, stops or prevents a cell from adopting a specific cell fate. (Gene Ontology, GO_0009996)

Link: http://amigo.geneontology.org/amigo/term/GO:0009996
Set type: biological process

Genes (7):
FZD7, DKK1, MESP1, GFI1, WNT3A, SOX17, SFRP2
